Organism: Bos taurus
Source: Gene Ontology annotations
Aspect: biological process
Evidence codes: IEA electronic annotation

Genes annotated directly (1):
- POU4F1 (POU class 4 homeobox 1): involved in, IEA

Further genes annotated to more specific terms (142):
- A0A3Q1MI16
- A0AAA9SKG6
- ABCB5 (ATP binding cassette subfamily B member 5)
- ACTL6A (actin like 6A)
- ACVRL1 (activin A receptor like type 1)
- ADAMTS18 (ADAM metallopeptidase with thrombospondin type 1 motif 18)
- ALDH1A3 (aldehyde dehydrogenase 1 family member A3)
- ANGPTL7 (angiopoietin like 7)
- ATF4 (activating transcription factor 4)
- ATF6 (activating transcription factor 6)
- ATOH7 (atonal bHLH transcription factor 7)
- BFSP1 (beaded filament structural protein 1)
- BLOC1S3 (biogenesis of lysosomal organelles complex 1 subunit 3)
- BMP6 (bone morphogenetic protein 6)
- BMP7 (bone morphogenetic protein 7)
- BMPR2 (bone morphogenetic protein receptor type 2)
- C3 (complement C3)
- C5H12orf57 (chromosome 5 C12orf57 homolog)
- CALB1 (calbindin 1)
- CHD7 (chromodomain helicase DNA binding protein 7)
- CHRDL1 (chordin like 1)
- CLDN19 (claudin 19)
- CLDN3 (claudin 3)
- CNGA3 (cyclic nucleotide gated channel subunit alpha 3)
- COL5A1 (collagen type V alpha 1 chain)
- COL5A2 (collagen type V alpha 2 chain)
- CPAMD8 (C3 and PZP like alpha-2-macroglobulin domain containing 8)
- CRB1 (crumbs cell polarity complex component 1)
- CRB2 (crumbs cell polarity complex component 2)
- CRYAA (crystallin alpha A)
- CRYBA1 (crystallin beta A1)
- CRYBA2 (crystallin beta A2)
- CRYBA4 (crystallin beta A4)
- CRYBB1 (crystallin beta B1)
- CRYBB2 (crystallin beta B2)
- CRYBB3 (crystallin beta B3)
- CRYBG3 (crystallin beta-gamma domain containing 3)
- CRYGA (crystallin, gamma A)
- CRYGB (crystallin gamma B)
- CRYGC (crystallin gamma C)
- CRYGD (crystallin gamma D)
- CRYGS (crystallin gamma S)
- CYP1B1 (cytochrome P450 family 1 subfamily B member 1)
- DCX (doublecortin)
- DLL1 (delta like canonical Notch ligand 1)
- DRD2 (dopamine receptor D2)
- DZANK1 (double zinc ribbon and ankyrin repeat domains 1)
- EFEMP1 (EGF containing fibulin extracellular matrix protein 1)
- FBN2 (fibrillin 2)
- FOXE3 (forkhead box E3)
- FOXF2 (forkhead box F2)
- FOXL2 (forkhead box L2)
- FREM2 (FRAS1 related extracellular matrix 2)
- FZD5 (frizzled class receptor 5)
- GPM6A (glycoprotein M6A)
- HDAC1 (histone deacetylase 1)
- HIPK2 (homeodomain interacting protein kinase 2)
- INHBA (inhibin subunit beta A)
- LAMA1 (laminin subunit alpha 1)
- LCTL (lactase like)
- LOC538688 (gamma-crystallin F)
- LRP5 (LDL receptor related protein 5)
- MAB21L1 (mab-21 like 1)
- MAB21L2 (mab-21 like 2)
- MAF (MAF bZIP transcription factor)
- MED1 (mediator complex subunit 1)
- MEGF11 (multiple EGF like domains 11)
- MEIS1 (Meis homeobox 1)
- MEIS3 (Meis homeobox 3)
- MFAP2 (microfibril associated protein 2)
- MFAP5 (microfibril associated protein 5)
- NEUROD1 (neuronal differentiation 1)
- NEUROD4 (neuronal differentiation 4)
- NF2 (NF2, moesin-ezrin-radixin like (MERLIN) tumor suppressor)
- NIPBL (NIPBL cohesin loading factor)
- NRL (neural retina leucine zipper)
- OPN5 (opsin 5)
- OSR2 (odd-skipped related transciption factor 2)
- PAX6 (paired box 6)
- PBX1 (PBX homeobox 1)
- PBX3 (PBX homeobox 3)
- PBX4 (PBX homeobox 4)
- PDE6A (phosphodiesterase 6A)
- PDE6B (phosphodiesterase 6B)
- PDGFRB (platelet derived growth factor receptor beta)
- PHACTR4 (phosphatase and actin regulator 4)
- PITX3 (paired like homeodomain 3)
- PLA2G16 (phospholipase A2, group XVI)
- PMEL (premelanosome protein)
- POU4F2 (POU class 4 homeobox 2)
- PRICKLE1 (prickle planar cell polarity protein 1)
- PROM1 (prominin 1)
- PROX1 (prospero homeobox 1)
- PROX2 (prospero homeobox 2)
- PRSS56 (serine protease 56)
- PTF1A (pancreas associated transcription factor 1a)
- PTPRM (protein tyrosine phosphatase receptor type M)
- PXDN (peroxidasin)
- RAB18 (RAB18, member RAS oncogene family)
- RAB3GAP1 (RAB3 GTPase activating protein catalytic subunit 1)
- RD3 (RD3 regulator of GUCY2D)
- RORB (RAR related orphan receptor B)
- RP1 (RP1 axonemal microtubule associated)
- RP1L1 (RP1 like 1)
- RS1 (retinoschisin 1)
- SAMD7 (sterile alpha motif domain containing 7)
- SAXO6 (stabilizer of axonemal microtubules 6)
- SCO2 (synthesis of cytochrome C oxidase 2)
- SDK2 (sidekick cell adhesion molecule 2)
- SH3PXD2B (SH3 and PX domains 2B)
- SIPA1L3 (signal induced proliferation associated 1 like 3)
- SIX3 (SIX homeobox 3)
- SIX6 (SIX homeobox 6)
- SLC17A6 (solute carrier family 17 member 6)
- SLC1A1 (solute carrier family 1 member 1)
- SLC39A5 (solute carrier family 39 member 5)
- SLC44A4 (solute carrier family 44 member 4)
- SLC6A3 (solute carrier family 6 member 3)
- SMARCA4 (SWI/SNF related, matrix associated, actin dependent regulator of chromatin, subfamily a, member 4)
- SMARCD3 (SWI/SNF related, matrix associated, actin dependent regulator of chromatin, subfamily d, member 3)
- SMG9 (SMG9 nonsense mediated mRNA decay factor)
- SMOC1 (SPARC related modular calcium binding 1)
- SOX11 (SRY-box transcription factor 11)
- SOX12 (SRY-box transcription factor 12)
- STAT3 (signal transducer and activator of transcription 3)
- STRA6 (signaling receptor and transporter of retinol STRA6)
- TBC1D32 (TBC1 domain family member 32)
- TBX2 (T-box transcription factor 2)
- TDRD7 (tudor domain containing 7)
- TENM3 (teneurin transmembrane protein 3)
- TFAP2A (transcription factor AP-2 alpha)
- TGFB2 (transforming growth factor beta 2)
- TH (tyrosine hydroxylase)
- THY1 (Thy-1 cell surface antigen)
- TMEM132E (transmembrane protein 132E)
- TMOD1 (tropomodulin 1)
- TSPAN12 (tetraspanin 12)
- TWIST1 (twist family bHLH transcription factor 1)
- TYRP1 (tyrosinase related protein 1)
- ZDHHC16 (zinc finger DHHC-type palmitoyltransferase 16)
- ZHX2 (zinc fingers and homeoboxes 2)
- ZNF513 (zinc finger protein 513)

GO term: sensory system development
The process whose specific outcome is the progression of a sensory system over time from its formation to the mature structure.
Identifier: GO:0048880
Parent terms: is a system development; is a animal gross anatomical part developmental process
Child terms with annotated genes: lateral line system development (2); visual system development (140)
